Phenotype: mesothoracic tarsal segment 5
Species: Drosophila melanogaster
Database: FlyBase phenotype annotations (phenotypic class, or the anatomical structure affected)
Description: Fifth tarsal segment of the mesothoracic leg. Proximally it articulates with the tarsal segment 4, and distally it with the pretarsus.
Identifier: FBbt:00004696
Synonyms: T2 tarsal segment 5
Parent terms: is a mesothoracic tarsal segment; is a tarsal segment 5

Genes whose perturbation gives this phenotype (4):
- bab1 (bric a brac 1): bab1<PR10> PMID:7910551; bab1<PR24> PMID:7910551
- ex (expanded): ex<e1> PMID:8269855
- Poxn (Pox neuro): Poxn<70> PMID:11277402
- sno (strawberry notch): sno<7> PMID:8287794; sno<71e1> PMID:8287794; sno<71e3> (heat sensitive) PMID:8287794
